Factor: CHAF1A (chromatin assembly factor 1 subunit A)
Species: Homo sapiens
Database: GTRD 20.06
Method: at least one ChIP-seq meta-cluster of the factor in the promoter, -1000 to +100 bp from the transcription start site

Bound genes (103):
- MEMO1 (mediator of cell motility 1)
- GPR137 (G protein-coupled receptor 137)
- ENSG00000274922
- ALDH18A1 (aldehyde dehydrogenase 18 family member A1)
- WWP1 (WW domain containing E3 ubiquitin protein ligase 1)
- ADGRL1 (adhesion G protein-coupled receptor L1)
- WDTC1 (WD and tetratricopeptide repeats 1)
- SCAMP1 (secretory carrier membrane protein 1)
- MIR5188 (microRNA 5188)
- AC009126.1
- ST20 (suppressor of tumorigenicity 20)
- KMT2C (lysine methyltransferase 2C)
- ITGB1BP1 (integrin subunit beta 1 binding protein 1)
- KANSL3 (KAT8 regulatory NSL complex subunit 3)
- ENSG00000224311
- E2F6 (E2F transcription factor 6)
- FABP5P3 (fatty acid binding protein 5 pseudogene 3)
- AC007950.2
- MGAT4B (alpha-1,3-mannosyl-glycoprotein 4-beta-N-acetylglucosaminyltransferase B)
- AIFM1 (apoptosis inducing factor mitochondria associated 1)
- MKNK1 (MAPK interacting serine/threonine kinase 1)
- TAF2 (TATA-box binding protein associated factor 2)
- PPP6R1 (protein phosphatase 6 regulatory subunit 1)
- LRATD2 (LRAT domain containing 2)
- KDSR (3-ketodihydrosphingosine reductase)
- XPO7 (exportin 7)
- INKA2 (inka box actin regulator 2)
- MED23 (mediator complex subunit 23)
- CPSF3 (cleavage and polyadenylation specific factor 3)
- LNPEP (leucyl and cystinyl aminopeptidase)
- EPC2 (enhancer of polycomb 2)
- EPS15 (epidermal growth factor receptor pathway substrate 15)
- MIR7-3 (microRNA 7-3)
- CITED2 (Cbp/p300 interacting transactivator with ED-rich tail 2)
- PDE8A (phosphodiesterase 8A)
- ENSG00000198948
- INO80C (INO80 complex subunit C)
- MAML3 (mastermind like transcriptional coactivator 3)
- INTS10 (integrator complex subunit 10)
- VPS36 (vacuolar protein sorting 36 homolog)
- SLC39A10 (solute carrier family 39 member 10)
- ENPP3 (ectonucleotide pyrophosphatase/phosphodiesterase 3)
- CDYL (chromodomain Y like)
- ZNF521 (zinc finger protein 521)
- ZNF395 (zinc finger protein 395)
- ZMIZ1-AS1 (ZMIZ1 antisense RNA 1)
- PADI1 (peptidyl arginine deiminase 1)
- INSR (insulin receptor)
- ENSG00000226200
- POFUT3 (protein O-fucosyltransferase 3)
- PTEN (phosphatase and tensin homolog)
- DICER1 (dicer 1, ribonuclease III)
- TJP3 (tight junction protein 3)
- ENSG00000264538
- CENPU (centromere protein U)
- HTR5A (5-hydroxytryptamine receptor 5A)
- CBX3 (chromobox 3)
- COX17 (cytochrome c oxidase copper chaperone COX17)
- SQSTM1 (sequestosome 1)
- FAAH (fatty acid amide hydrolase)
- MIR7-3HG (MIR7-3 host gene)
- BAD (BCL2 associated agonist of cell death)
- ZNF609 (zinc finger protein 609)
- NSFL1C (NSFL1 cofactor)
- IGF1R (insulin like growth factor 1 receptor)
- KCNJ4 (potassium inwardly rectifying channel subfamily J member 4)
- SSBP2 (single stranded DNA binding protein 2)
- AC010327.5
- PLEKHA8 (pleckstrin homology domain containing A8)
- SGMS1 (sphingomyelin synthase 1)
- TRAPPC9 (trafficking protein particle complex subunit 9)
- ENSG00000202360
- MNT (MAX network transcriptional repressor)
- OSBPL1A (oxysterol binding protein like 1A)
- SLC8A2 (solute carrier family 8 member A2)
- GMPS (guanosine monophosphate synthase)
- ENSG00000259424
- ARID1A (AT-rich interaction domain 1A)
- HNRNPA2B1 (heterogeneous nuclear ribonucleoprotein A2/B1)
- NUDT3 (nudix hydrolase 3)
- DAGLA (diacylglycerol lipase alpha)
- FOXK1 (forkhead box K1)
- ENSG00000250299
- SMARCD2 (SWI/SNF related BAF chromatin remodeling complex subunit D2)
- SPRED2 (sprouty related EVH1 domain containing 2)
- ACOX2 (acyl-CoA oxidase 2)
- ENSG00000267140
- LINC01664 (long independently transcribed non-coding RNA 1664)
- SCAMP1-AS1 (SCAMP1 antisense RNA 1)
- DICER1-AS1 (DICER1 antisense RNA 1)
- ATP11A (ATPase phospholipid transporting 11A)
- WWOX (WW domain containing oxidoreductase)
- KMT2A (lysine methyltransferase 2A)
- CDYL-AS1 (CDYL antisense RNA 1)
- GCLC (glutamate-cysteine ligase catalytic subunit)
- SYT7 (synaptotagmin 7)
- IARS2 (isoleucyl-tRNA synthetase 2, mitochondrial)
- MARVELD1 (MARVEL domain containing 1)
- UBC (ubiquitin C)
- USP3 (ubiquitin specific peptidase 3)
- TMEM121B (transmembrane protein 121B)
- ZMIZ1 (zinc finger MIZ-type containing 1)
- CAPS2 (calcyphosine 2)
